GO term: mitotic sister chromatid segregation
Species: Gallus gallus
Database: Gene Ontology annotations
Description: The cell cycle process in which replicated homologous chromosomes are organized and then physically separated and apportioned to two sets during the mitotic cell cycle. Each replicated chromosome, composed of two sister chromatids, aligns at the cell equator, paired with its homologous partner. One homolog of each morphologic type goes into each of the resulting chromosome sets.
Identifier: GO:0000070
Synonyms: mitotic chromosome segregation
Parent terms: is a sister chromatid segregation; is a mitotic cell cycle process; part of mitotic nuclear division
Child terms with annotated genes: mitotic spindle elongation (6); mitotic chromosome condensation (13); mitotic chromosome movement towards spindle pole (3); mitotic metaphase chromosome alignment (42); mitotic sister chromatid separation (3); mitotic spindle assembly (30)
Aspect: biological process
Evidence codes: IBA biological aspect of ancestor; IEA electronic annotation; ISS sequence or structural similarity

Genes annotated directly (2):
- CENPI (centromere protein I): involved in, IEA; IBA
- RAN (RAN, member RAS oncogene family): involved in, ISS; IEA

Genes annotated directly: involved in, IEA (7):
- SKA3 (spindle and kinetochore associated complex subunit 3)
- NSL1 (NSL1, MIS12 kinetochore complex component)
- ESPL1 (extra spindle pole bodies like 1, separase)
- ZNF207 (zinc finger protein 207)
- INO80 (INO80 complex subunit)
- KLHL22 (kelch like family member 22)
- PLK1 (polo like kinase 1)

Genes annotated directly: involved in, IBA (5):
- KNSTRN (kinetochore-localized astrin/SPAG5 binding protein)
- KNTC1 (kinetochore associated 1)
- MIS12 (MIS12, kinetochore complex component)
- NCAPG2 (non-SMC condensin II complex subunit G2)
- ZW10 (zw10 kinetochore protein)

Further genes annotated to more specific terms (82):
A0A8V0ZUU8, A0A8V1AD62, AAAS, ABRAXAS1, ABRAXAS2, AKAP8, AKAP8L, ARHGEF10, BCCIP, BECN1, CCDC61, CCDC66, CDC23, CDCA8, CDCA9, CDT1, CENPC, CENPE, CEP192, CHAMP1, CHMP1B, CHMP2A, CHMP2B, CHMP3, CHMP4C,
CHMP5, CHMP7, CLASP2, CUL3, DCTN2, DIS3L2, EML3, H3-3B, KIF11, KIF14, KIF18A, KIF18B, KIF20B, KIF23, KIF2A, KIF4B, LOC101747338, LOC107057197, LOC121107213, LOC121107214, LOC429032, LSM14A, MAP10, MAPRE1, MZT1,
NCAPD2, NCAPD3, NCAPG, NCAPH, NCAPH2, NDC80, NUDC, NUF2, NUP62CL, NUSAP1, PHF13, PIBF1, PINX1, PRC1, PRICKLE1, RAB11A, RACGAP1, RRS1, SEH1L, SMC2, SMC3, SMC4, SPDL1, SPICE1, STAG2,
TEX14, TPX2, TTK, UHRF1, VPS4A, VPS4B, WRAP73
